Organism: Homo sapiens
Source: miEAA, miRWalk GO mature

microRNAs (69):
hsa-miR-320a-3p, hsa-miR-222-3p, hsa-miR-186-5p, hsa-miR-942-5p, hsa-miR-1268a, hsa-miR-26b-5p, hsa-miR-7-5p, hsa-miR-484, hsa-miR-15a-5p, hsa-miR-18a-5p, hsa-miR-32-5p, hsa-miR-23b-3p, hsa-miR-335-5p, hsa-miR-125b-5p, hsa-miR-30a-5p, hsa-miR-9-5p, hsa-miR-27b-3p, hsa-miR-193b-3p, hsa-miR-423-3p, hsa-miR-98-5p, hsa-miR-16-5p, hsa-miR-18a-3p, hsa-miR-192-5p, hsa-miR-149-5p, hsa-miR-877-5p,
hsa-miR-197-3p, hsa-miR-130b-5p, hsa-miR-1262, hsa-miR-92a-3p, hsa-miR-1226-3p, hsa-miR-10b-5p, hsa-miR-124-3p, hsa-miR-34a-5p, hsa-miR-17-5p, hsa-miR-215-5p, hsa-miR-103a-3p, hsa-miR-196b-5p, hsa-miR-26a-5p, hsa-miR-497-5p, hsa-miR-2110, hsa-miR-326, hsa-miR-375-3p, hsa-miR-122-5p, hsa-miR-106b-5p, hsa-miR-760, hsa-miR-195-5p, hsa-miR-320b, hsa-miR-148a-3p, hsa-let-7c-3p, hsa-miR-24-3p,
hsa-miR-10a-5p, hsa-miR-324-5p, hsa-miR-132-3p, hsa-miR-425-5p, hsa-miR-744-5p, hsa-miR-615-3p, hsa-let-7b-5p, hsa-miR-877-3p, hsa-let-7a-5p, hsa-miR-155-5p, hsa-miR-324-3p, hsa-miR-183-5p, hsa-miR-93-5p, hsa-miR-31-5p, hsa-miR-378a-3p, hsa-miR-17-3p, hsa-miR-92b-3p, hsa-miR-1303, hsa-miR-331-3p

microRNA set: GO0006766 vitamin metabolic process
